# Whole Blood Female 70-79

Organism: Homo sapiens
Source: Enrichr library GTEx Tissues V8 2023
Set type: genes expressed above or below average in a tissue or tissue sample
Resource: https://gtexportal.org/home/

Up-regulated or higher (100):
HSPA6 PLAUR NCR3 LIM2 TAGAP DOK2 JAML TBC1D10C TBX21 RYBP HCST KLRD1 GZMH RAC2 VNN2 CD2 CD244 CST7 TSPAN32 FASLG DEDD2 VSTM1 CCR3 ZAP70 NCR1
KLRF1 FCRL6 CCL5 CD3E CD3G OR51G2 PYHIN1 ITK CD8B ITGAL KLRG1 FCGR3B S100A12 GZMB GZMA NKG7 CD160 PRSS57 CCL4L2 XCL1 C11orf21 ANKRD55 GZMK LCK GRAP2
GZMM CD8A MXD1 TIGIT HLA-B KLRB1 CD177 CD300E TMEM71 KLRK1 FCN1 ACAP1 CCL4 AOAH BCL2A1 CARD16 ZDHHC19 CD40LG TRAT1 BIN2 CYTIP CD247 FCAR CLEC4A CXCR4
CEACAM3 LCP2 SAMD3 XCL2 SH2D1A SH2D1B ARRB2 PSTPIP1 KLRC1 CTSW FCGR3A SLC2A3 HRH4 CD96 IL2RG IFNG RGL4 LST1 CD3D OR51B2 CAMP ITGAM BST1 GNLY CD300A
